# ZBTB14 (zinc finger and BTB domain containing 14)

Organism: Homo sapiens
Source: TFLink, small-scale evidence

Targets (1):
- FHL2 (four and a half LIM domains 2): chromatin immunoprecipitation assay, inferred by curator [GTRD, TRRUST]; PMID 21540083, 29087512, 27924024
